Organism: Homo sapiens
Source: Enrichr library lncHUB lncRNA Co-Expression
Set type: genes whose expression correlates most with the named gene across public RNA-seq samples
Resource: https://amp.pharm.mssm.edu/lnchub/

Genes (100):
- AKAP14 (A-kinase anchoring protein 14)
- ANKRD66 (ankyrin repeat domain 66)
- APOBEC4 (apolipoprotein B mRNA editing enzyme catalytic polypeptide like 4)
- ARMC3 (armadillo repeat containing 3)
- BMP15 (bone morphogenetic protein 15)
- C11orf16 (chromosome 11 open reading frame 16)
- C11orf97 (chromosome 11 open reading frame 97)
- C21orf58 (chromosome 21 open reading frame 58)
- C6orf118 (chromosome 6 open reading frame 118)
- CAPS (calcyphosine)
- CAPSL (calcyphosine like)
- CATSPERD (catsper channel auxiliary subunit delta)
- CCDC78 (coiled-coil domain containing 78)
- CCNO (cyclin O)
- CDHR4 (cadherin related family member 4)
- CFAP100 (cilia and flagella associated protein 100)
- CFAP107 (cilia and flagella associated protein 107)
- CFAP126 (cilia and flagella associated protein 126)
- CFAP141 (cilia and flagella associated protein 141)
- CFAP144 (cilia and flagella associated protein 144)
- CFAP161 (cilia and flagella associated protein 161)
- CFAP184 (cilia and flagella associated protein 184)
- CFAP206 (cilia and flagella associated protein 206)
- CFAP263 (cilia and flagella associated protein 263)
- CFAP276 (cilia and flagella associated protein 276)
- CFAP45 (cilia and flagella associated protein 45)
- CFAP53 (cilia and flagella associated protein 53)
- CFAP57 (cilia and flagella associated protein 57)
- CFAP65 (cilia and flagella associated protein 65)
- CFAP77 (cilia and flagella associated protein 77)
- CFAP90 (cilia and flagella associated protein 90)
- CFAP97D2 (CFAP97 domain containing 2)
- CFAP99 (cilia and flagella associated protein 99)
- CIBAR2 (CBY1 interacting BAR domain containing 2)
- CIMAP3 (ciliary microtubule associated protein 3)
- CIMIP1 (ciliary microtubule inner protein 1)
- CLXN (calaxin)
- CNGA4 (cyclic nucleotide gated channel subunit alpha 4)
- CROCC2 (ciliary rootlet coiled-coil, rootletin family member 2)
- DNAAF1 (dynein axonemal assembly factor 1)
- DNAAF3 (dynein axonemal assembly factor 3)
- DNAAF6 (dynein axonemal assembly factor 6)
- DNAAF8 (dynein axonemal assembly factor 8)
- DNAI1 (dynein axonemal intermediate chain 1)
- DRC1 (dynein regulatory complex subunit 1)
- DRC2 (dynein regulatory complex subunit 2)
- DRC7 (dynein regulatory complex subunit 7)
- DYDC1 (DPY30 domain containing 1)
- DYDC2 (DPY30 domain containing 2)
- ENKUR (enkurin, TRPC channel interacting protein)
- ENO4 (enolase 4)
- ETDA (embryonic testis differentiation homolog A)
- ETDB (embryonic testis differentiation homolog B)
- FAM216B (family with sequence similarity 216 member B)
- FAM81B (family with sequence similarity 81 member B)
- FOXJ1 (forkhead box J1)
- GAS2L2 (growth arrest specific 2 like 2)
- HOATZ (HOATZ cilia and flagella associated protein)
- KCNE1 (potassium voltage-gated channel subfamily E regulatory subunit 1)
- KCNRG (potassium channel regulator)
- LDLRAD1 (low density lipoprotein receptor class A domain containing 1)
- LOC102723475 (potassium voltage-gated channel subfamily E regulatory subunit 1B)
- LRRC18 (leucine rich repeat containing 18)
- LRRC23 (leucine rich repeat containing 23)
- LRRC43 (leucine rich repeat containing 43)
- LRRC46 (leucine rich repeat containing 46)
- LRRC71 (leucine rich repeat containing 71)
- LRRC74B (leucine rich repeat containing 74B)
- MAP3K19 (mitogen-activated protein kinase kinase kinase 19)
- MORN5 (MORN repeat containing 5)
- MROH9 (maestro heat like repeat family member 9)
- ODAD1 (outer dynein arm docking complex subunit 1)
- ODAD4 (outer dynein arm docking complex subunit 4)
- PIERCE1 (piercer of microtubule wall 1)
- PPIL6 (peptidylprolyl isomerase like 6)
- RIBC1 (RIB43A domain with coiled-coils 1)
- ROPN1L (rhophilin associated tail protein 1 like)
- RSPH1 (radial spoke head component 1)
- RSPH4A (radial spoke head component 4A)
- SAXO2 (stabilizer of axonemal microtubules 2)
- SAXO4 (stabilizer of axonemal microtubules 4)
- SNTN (sentan, cilia apical structure protein)
- SPA17 (sperm autoantigenic protein 17)
- SPEF1 (sperm flagellar and cilia associated 1)
- SPMIP6 (sperm microtubule inner protein 6)
- STOML3 (stomatin like 3)
- TEKT1 (tektin 1)
- TEKT2 (tektin 2)
- TEKT4 (tektin 4)
- TMEM190 (transmembrane protein 190)
- TMEM212 (transmembrane protein 212)
- TMEM231 (transmembrane protein 231)
- TPPP3 (tubulin polymerization promoting protein family member 3)
- TTC21A (tetratricopeptide repeat domain 21A)
- TUBA4B (tubulin alpha 4b)
- WDR38 (WD repeat domain 38)
- WDR93 (WD repeat domain 93)
- ZBBX (zinc finger B-box domain containing)
- ZMYND10 (zinc finger MYND-type containing 10)
- ZNF474 (zinc finger protein 474)

Gene set: ZNF295-AS1
